Factor: Q22190 (part 1 of 2)
Species: Caenorhabditis elegans
Database: GTRD 18.06
Method: at least one ChIP-seq meta-cluster of the factor in the promoter, -1000 to +100 bp from the transcription start site

Bound genes (3694):
21ur-10002, 21ur-10044, 21ur-10121, 21ur-10291, 21ur-1041, 21ur-10411, 21ur-10433, 21ur-10456, 21ur-1048, 21ur-10510, 21ur-10524, 21ur-10547, 21ur-10612, 21ur-10615, 21ur-10648, 21ur-10710, 21ur-10734, 21ur-10811, 21ur-10851, 21ur-10890, 21ur-10901, 21ur-10927, 21ur-10941, 21ur-11063, 21ur-11069,
21ur-11083, 21ur-11090, 21ur-1113, 21ur-11143, 21ur-11152, 21ur-11261, 21ur-11384, 21ur-11396, 21ur-11431, 21ur-11510, 21ur-11529, 21ur-11543, 21ur-11559, 21ur-11585, 21ur-11604, 21ur-11631, 21ur-11634, 21ur-11680, 21ur-11705, 21ur-11893, 21ur-11937, 21ur-12013, 21ur-12029, 21ur-12080, 21ur-12086,
21ur-12119, 21ur-12138, 21ur-12242, 21ur-12264, 21ur-12279, 21ur-12336, 21ur-12378, 21ur-12386, 21ur-12422, 21ur-12467, 21ur-12468, 21ur-12485, 21ur-12496, 21ur-126, 21ur-1261, 21ur-12668, 21ur-12729, 21ur-12748, 21ur-12794, 21ur-12798, 21ur-12807, 21ur-12859, 21ur-12911, 21ur-12998, 21ur-13,
21ur-13027, 21ur-13046, 21ur-13138, 21ur-13163, 21ur-13186, 21ur-13200, 21ur-13201, 21ur-13202, 21ur-13253, 21ur-13256, 21ur-13268, 21ur-1328, 21ur-13331, 21ur-13356, 21ur-13371, 21ur-13379, 21ur-13385, 21ur-13391, 21ur-13444, 21ur-13480, 21ur-1357, 21ur-13577, 21ur-1359, 21ur-13616, 21ur-13651,
21ur-1368, 21ur-13723, 21ur-13751, 21ur-138, 21ur-13858, 21ur-13979, 21ur-14023, 21ur-14025, 21ur-14027, 21ur-14085, 21ur-14151, 21ur-14207, 21ur-14279, 21ur-14295, 21ur-14312, 21ur-14318, 21ur-14338, 21ur-14391, 21ur-14482, 21ur-14492, 21ur-14503, 21ur-14513, 21ur-14516, 21ur-14557, 21ur-14590,
21ur-14646, 21ur-14662, 21ur-14678, 21ur-14704, 21ur-14724, 21ur-14776, 21ur-14806, 21ur-14817, 21ur-14870, 21ur-14922, 21ur-14930, 21ur-14944, 21ur-14949, 21ur-150, 21ur-15008, 21ur-15028, 21ur-15062, 21ur-15064, 21ur-15082, 21ur-15099, 21ur-15103, 21ur-15148, 21ur-15210, 21ur-15257, 21ur-15293,
21ur-15302, 21ur-15445, 21ur-15513, 21ur-15522, 21ur-15670, 21ur-1572, 21ur-1645, 21ur-1655, 21ur-168, 21ur-1844, 21ur-1867, 21ur-189, 21ur-1908, 21ur-192, 21ur-1984, 21ur-2031, 21ur-206, 21ur-2132, 21ur-2138, 21ur-2177, 21ur-220, 21ur-2256, 21ur-2296, 21ur-2361, 21ur-2369,
21ur-2427, 21ur-2462, 21ur-2469, 21ur-2485, 21ur-2635, 21ur-2674, 21ur-270, 21ur-2722, 21ur-2764, 21ur-2771, 21ur-2834, 21ur-2841, 21ur-2888, 21ur-2893, 21ur-3019, 21ur-3044, 21ur-3045, 21ur-3147, 21ur-3150, 21ur-3210, 21ur-3280, 21ur-3285, 21ur-3341, 21ur-3369, 21ur-3500,
21ur-3510, 21ur-3542, 21ur-3625, 21ur-3718, 21ur-3758, 21ur-3774, 21ur-3824, 21ur-3962, 21ur-3993, 21ur-3995, 21ur-404, 21ur-409, 21ur-4109, 21ur-4180, 21ur-4225, 21ur-434, 21ur-4340, 21ur-4440, 21ur-4564, 21ur-4612, 21ur-4615, 21ur-4616, 21ur-4752, 21ur-4760, 21ur-4887,
21ur-4913, 21ur-4914, 21ur-4971, 21ur-4977, 21ur-5026, 21ur-5114, 21ur-5146, 21ur-5152, 21ur-5237, 21ur-5251, 21ur-5252, 21ur-5279, 21ur-5528, 21ur-5629, 21ur-573, 21ur-5791, 21ur-5867, 21ur-5871, 21ur-5956, 21ur-5998, 21ur-6072, 21ur-6078, 21ur-6144, 21ur-62, 21ur-6356,
21ur-6358, 21ur-6396, 21ur-6404, 21ur-6489, 21ur-6496, 21ur-6499, 21ur-6510, 21ur-6515, 21ur-6544, 21ur-6581, 21ur-6602, 21ur-6650, 21ur-6661, 21ur-6692, 21ur-673, 21ur-6736, 21ur-6742, 21ur-6749, 21ur-6793, 21ur-6860, 21ur-7052, 21ur-7143, 21ur-7216, 21ur-7234, 21ur-7280,
21ur-7288, 21ur-7318, 21ur-7402, 21ur-7428, 21ur-7600, 21ur-7639, 21ur-7722, 21ur-7725, 21ur-7809, 21ur-7810, 21ur-7860, 21ur-7892, 21ur-7910, 21ur-7991, 21ur-8090, 21ur-81, 21ur-8108, 21ur-8209, 21ur-8258, 21ur-8297, 21ur-844, 21ur-8450, 21ur-8451, 21ur-847, 21ur-8477,
21ur-8482, 21ur-8564, 21ur-8587, 21ur-8602, 21ur-863, 21ur-865, 21ur-8662, 21ur-8702, 21ur-8713, 21ur-8766, 21ur-8796, 21ur-8802, 21ur-8832, 21ur-8835, 21ur-8837, 21ur-8851, 21ur-8859, 21ur-8870, 21ur-8889, 21ur-8899, 21ur-8907, 21ur-8961, 21ur-8976, 21ur-9015, 21ur-9021,
21ur-9109, 21ur-926, 21ur-9277, 21ur-9313, 21ur-9318, 21ur-9319, 21ur-936, 21ur-941, 21ur-944, 21ur-9475, 21ur-9533, 21ur-9548, 21ur-9628, 21ur-9639, 21ur-9650, 21ur-97, 21ur-9766, 21ur-9818, 21ur-982, 21ur-9826, 21ur-9999, aagr-2, aak-2, aakg-3, aakg-4,
aakg-5, aars-1, aat-3, abcf-3, abhd-3.2, acdh-9, acin-1, acl-1, acl-2, acl-5, acl-6, aco-2, acox-1.1, acox-3, acs-12, acs-13, acs-14, acs-2, acs-7, act-1, act-2, act-5, acy-1, acy-3, adh-1,
adk-1, adm-2, aex-4, aex-5, ags-3, agt-2, agxt-1, AH9.7, aha-1, ahcy-1, ahsa-1, ain-1, aip-1, aipl-1, air-2, aka-1, akap-1, akap-17A, akt-2, alfa-1, alg-2, alg-5, algn-10, algn-14, algn-5,
alh-1, alh-13, alh-6, alh-8, allo-1, amph-1, amt-4, amx-3, ani-1, anr-43, ant-1.2, apa-2, apb-1, ape-1, apm-1, app-1, aps-1, apy-1, aqp-1, aqp-9, argn-1, arp-11, arrd-18, arrd-19, arrd-20,
arrd-21, arrd-22, arrd-7, asb-2, asd-2, asg-2, ash-2, asp-1, asp-13, asp-2, atad-3, atf-2, atf-4, atf-6, atfs-1, atg-18, atg-9, atn-1, atp-1, atp-2, atp-3, atp-4, attf-2, attf-3, atx-2,
azin-1, B0024.11, B0034.8, B0035.3, B0041.8, B0041.9, B0207.6, B0212.7, B0212.t1, B0228.t1, B0272.3, B0280.21, B0280.22, B0361.13, B0379.1, B0379.7, B0393.10, B0393.12, B0395.3, B0432.10, B0464.6, B0464.9, B0491.6, B0495.21, B0495.9,
B0496.12, B0507.3, B0511.17, B0523.6, B0546.4, bag-1, bath-42, bbln-1, bca-1, bcat-1, bcl-7, bcmo-2, best-1, best-14, bigr-1, bir-1, bmy-1, bop-1, bpnt-1, btf-1, bud-31, bus-6, C01B10.48, C01B10.49, C01B10.9,
C01C4.5, C01G10.7, C02B10.3, C02B4.11, C02B4.3, C02B4.8, C02B4.9, C02B4.t1, C02B4.t2, C02C6.7, C02D5.2, C02D5.4, C02F12.t1, C02F4.11, C02F4.9, C02F5.15, C03A3.1, C03A3.7, C03A3.8, C03A3.t1, C03B1.13, C03E10.8, C03F11.4, C03F11.t1, C04A11.5,
C04A11.7, C04A11.t1, C04A2.11, C04A2.16, C04A2.t1, C04C11.16, C04C11.6, C04C11.8, C04E7.7, C04E7.t1, C04F12.17, C04G6.12, C04G6.2, C05A2.2, C05B10.19, C05C10.3, C05D2.12, C05D2.13, C05D2.16, C05D2.17, C05G5.7, C05G6.t1, C06A1.9, C06A12.17, C06A5.3,
C06A6.9, C06B3.6, C06B3.7, C06B8.7, C06E1.7, C06E4.16, C06E4.20, C06E4.4, C06E4.6, C06E4.t1, C06E8.6, C06G1.15, C06G1.t1, C06G1.t4, C06G4.t1, C07A4.5, C07A4.6, C07A4.8, C07B5.8, C07D8.6, C07E3.15, C07H6.2, C07H6.9, C08B11.13, C08E8.12,
C08F8.13, C08F8.9, C08G9.9, C08H9.16, C09B7.2, C09B8.4, C09E7.7, C09G9.1, C10C6.8, C10F3.15, C10F3.16, C10G11.13, C10G8.9, C11E4.8, C11E4.t1, C11G10.3, C11G10.t1, C11G6.6, C12C8.8, C13C12.4, C13C4.11, C13G3.6, C13G3.8, C14A11.9, C14B1.2,
C14B9.10, C14B9.11, C14B9.13, C14B9.14, C14B9.t1, C14B9.t2, C14C10.8, C14C6.12, C14F11.14, C14F11.15, C14F11.26, C14F11.29, C14F11.31, C14F11.t1, C14F5.10, C14F5.11, C15A11.7, C15B12.2, C15C8.7, C15F1.15, C15H11.11, C15H7.10, C15H9.2, C15H9.9, C16A3.11,
C16A3.14, C16B8.t2, C16B8.t3, C16C10.4, C16C2.7, C16C8.17, C16C8.t1, C16D9.10, C16D9.11, C16D9.13, C16E9.23, C16H3.6, C16H3.7, C16H3.t1, C17B7.2, C17C3.1, C17C3.22, C17C3.23, C17E4.15, C17E4.16, C17E4.18, C17F4.7, C17G1.11, C17G1.9, C17G10.11,
C17G10.12, C17G10.14, C17H12.10, C17H12.2, C17H12.31, C17H12.32, C17H12.35, C17H12.5, C17H12.8, C18A11.12, C18A11.13, C18A3.12, C18A3.14, C18B12.4, C18B12.9, C18C4.17, C18D11.3, C18E9.5, C18F3.11, C18G1.1, C18H7.16, C18H9.6, C23F12.7, C23G10.11, C23G10.7,
C23H4.10, C23H4.11, C24A3.13, C24F3.2, C24F3.7, C24G6.10, C24G6.11, C24G6.12, C24H10.2, C24H11.13, C24H11.2, C24H11.t1, C24H12.4, C25A1.15, C25A11.2, C25F6.10, C25F6.11, C25F6.12, C25F6.15, C25F6.23, C25F6.6, C25F6.9, C25F6.t4, C26B2.12, C26B2.14,
C26B2.7, C26C6.12, C26C6.9, C26D10.4, C26D10.8, C26F1.13, C26F1.14, C26F1.3, C27A2.10, C27A2.t1, C27A7.5, C27C12.1, C27C12.4, C27C7.12, C27D6.14, C27D8.3, C27F2.9, C27H5.9, C27H6.5, C28A5.7, C28A5.9, C28D4.10, C28G1.2, C28G1.8, C28G1.9,
C28G1.t1, C29E6.12, C29E6.17, C29F3.7, C29F7.2, C29F7.t3, C30C11.14, C30F12.4, C30G12.9, C30G4.4, C31H2.12, C31H5.6, C32D5.11, C32F10.8, C32F10.9, C32H11.4, C33A12.3, C33B4.4, C33G3.12, C33G3.t2, C34B7.1, C34C12.2, C34D1.14, C34D1.4, C34D1.7,
C34D10.1, C34E10.10, C34E11.14, C34F11.10, C34G6.11, C34G6.13, C35A11.4, C35B8.6, C35C5.10, C35E7.t1, C36A4.12, C36B1.16, C36E6.11, C36E6.2, C36E8.11, C37A2.8, C37A2.t1, C37C3.16, C37C3.2, C37C3.9, C37H5.13, C38C6.9, C38C6.t1, C39D10.17, C39D10.t2,
C39E9.12, C39E9.17, C39E9.8, C39F7.5, C39F7.7, C40H1.7, C40H5.13, C40H5.t1, C41C4.11, C41C4.15, C41C4.9, C42D4.13, C42D4.17, C42D8.14, C42D8.t1, C43G2.25, C43G2.26, C44B12.9, C44C10.11, C44E12.1, C44H4.12, C45B11.8, C45B11.9, C45B2.13, C45B2.3,
C45G9.11, C45G9.2, C46C11.5, C46C2.12, C46C2.2, C46C2.8, C46H11.6, C47C12.8, C47E8.4, C47G2.3, C48C5.t2, C48E7.1, C49A9.10, C49A9.4, C49F8.1, C49F8.11, C49F8.13, C49G7.10, C50B6.3, C50F4.1, C50F4.17, C50F4.18, C50F4.4, C50H2.13, C51E3.10,
C51F7.3, C51F7.4, C52B9.15, C52B9.16, C52E2.2, C52E4.13, C52E4.14, C52E4.17, C52E4.8, C52G5.12, C52G5.t1, C53B4.3, C53B7.3, C53B7.8, C53C7.6, C53C7.t1, C53C7.t2, C53C7.t3, C54C6.7, C54C6.9, C54E4.5, C54G4.16, C54G7.11, C54G7.16, C54H2.10,
C55A6.1, C55A6.10, C55B6.1, C55B6.6, C56A3.4, C56A3.5, C56C10.15, C56E10.3, C56E10.5, C56E6.11, C56G2.18, C56G2.21, cab-1, cap-2, cash-1, casy-1, cav-2, cbp-1, CC8.2, ccar-1, ccch-3, ccdc-47, cct-1, cct-7, cct-8,
ccz-1, cdc-14, cdc-48.1, cdc-6, cdd-1, cdf-2, cdk-7, cdk-9, cdka-1, cdl-1, cdo-1, cdr-2, cdr-7, cebp-1, ced-5, ceh-13, ceh-20, ceh-22, ceh-38, ceh-99, cept-2, cert-1, cest-13, cest-33, cest-5.1,
cfim-1, cgh-1, chmp-7, chst-1, cids-2, citk-2, cka-1, cki-2, clc-1, clc-13, cld-1, clec-126, clec-186, clec-218, clec-23, clec-241, clec-265, clec-51, clec-53, clec-57, clec-76, clik-2, clp-4, cls-2, cls-3,
clsp-1, clu-1, cmk-1, cmtr-1, cnb-1, cnk-1, cnnm-2, cnt-1, coa-3, coel-1, cogc-3, col-10, col-117, col-144, col-147, col-149, col-160, col-185, col-2, col-3, col-38, col-62, col-63, col-72, comt-4,
copg-1, copz-1, cox-14, cox-5A, cox-5B, cox-6A, cox-6B, cpg-3, cpi-1, cpi-2, cpn-3, cpna-5, cpr-1, cpr-3, cpr-4, cpr-6, cpr-9, cpt-2, cpt-4, cpz-1, cpz-2, crb-3, crh-1, crh-2, crml-1,
crt-1, ctf-4, ctg-2, cth-1, cts-1, ctsa-1.2, cul-4, cul-6, cup-2, cwf-19L1, cyc-1, cyc-2.1, cyd-1, cye-1, cyn-1, cyn-10, cyn-4, cyp-13A1, cyp-13A2, cyp-13A5, cyp-13A8, cyp-13B1, cyp-25A2, cyp-29A2, cyp-29A4,
cyp-33A1, cyp-33C5, cyp-33C6, cyp-33C7, cyp-33C8, cyp-34A9, cyp-37B1, cyp-43A1, cysl-1, cysl-2, cysl-3, cytb-5.1, czw-1, D1005.10, D1005.2, D1005.4, D1007.15, D1007.20, D1007.22, D1022.4, D1046.16, D1053.2, D1053.4, D1054.18, D1054.23,
D1054.5, D1086.1, D1086.3, D1086.8, D2021.5, D2021.6, D2023.1, D2023.12, D2024.15, D2030.2, D2096.14, dab-1, dad-1, daf-1, daf-16, daf-19, daf-22, daf-3, dap-1, dbn-1, dbt-1, DC2.5, dcn-1, dcp-66, dct-16,
dct-8, ddo-2, ddp-1, ddx-17, del-10, del-5, dgat-2, dgk-2, dhhc-1, dhhc-4, dhhc-7, dhhc-9, dhp-1, dhrs-4, dhs-13, dhs-2, dhs-20, dhs-21, dhs-25, dhs-28, dhs-8, dim-1, din-1, DL2.1, DL2.2,
dlc-1, dld-1, dlg-1, dlk-1, dlst-1, dnc-2, dnj-11, dnj-12, dnj-13, dnj-14, dnj-19, dnj-22, dnj-28, dnj-5, dnj-7, dnj-9, dnsn-1, dod-21, dpm-3, dpsm-1, dpy-10, dpy-23, dpy-27, dpyd-1, drap-1,
drd-1, drr-2, dsh-2, dur-1, DY3.11, DY3.12, dyn-1, E01B7.2, E01G4.3, E02D9.1, E02H1.1, E03E2.2, E03E2.t1, E03E2.t3, E04F6.6, ears-2, eas-1, eat-16, ech-1.2, ech-2, ech-6, ecps-1, eea-1, eef-1A.1, eef-1A.2,
eef-1B.1, eef-1G, eef-2, eel-1, eelo-2, efl-1, EGAP1.1, egl-10, egl-21, egl-30, egl-44, ehbp-1, ehs-1, eif-2Bdelta, eif-2Bgamma, eif-3.B, eif-3.C, eif-3.E, ekl-4, ekl-5, elo-1, elo-2, elt-1, elt-2, emb-1,
emre-1, endu-2, enee-1, enpl-1, ent-2, enu-3.1, eor-2, epg-7, epic-1, epn-1, eppl-1, ercc-1, ergi-3, erh-1, etr-1, evl-14, exc-15, exoc-7, exos-2, exos-9, F01D4.5, F01D5.1, F01D5.12, F01D5.14, F01G12.13,
F01G12.14, F01G12.15, F01G12.17, F01G12.9, F01G12.t1, F01G4.6, F02C12.3, F02D10.11, F02D10.12, F02D10.t2, F02E9.5, F07A11.15, F07A11.5, F07A11.9, F07C3.14, F07F6.8, F07H5.5, F08B6.7, F08C6.5, F08F3.10, F08F3.12, F08F3.8, F08G12.3, F08G2.10, F08G2.13,
F08G2.4, F08G2.5, F08G5.18, F08G5.3, F08G5.t1, F08G5.t2, F08G5.t3, F08H9.11, F09A5.11, F09A5.3, F09B9.8, F09C8.1, F09C8.2, F09E10.10, F09E10.14, F09E5.11, F09E5.18, F09E5.22, F09E5.3, F09E5.9, F09F7.6, F09G2.14, F09G2.2, F10C1.16, F10C1.17,
F10C1.18, F10C1.t1, F10C1.t2, F10C2.3, F10D7.5, F10E7.12, F10E9.11, F10E9.4, F10E9.5, F10E9.7, F11C1.1, F11E6.21, F11H8.t1, F12D9.t2, F12F6.11, F12F6.17, F13A7.11, F13A7.12, F13A7.14, F13B12.3, F13D11.13, F13D11.22, F13D11.4, F13D11.9, F13D12.10,
F13E6.1, F13G11.145, F13G3.10, F13H10.11, F13H10.8, F13H6.15, F13H6.18, F13H8.2, F14B4.4, F14B4.t1, F14B4.t2, F14B8.t1, F14D12.10, F14D12.11, F15B9.14, F15B9.t1, F15E6.3, F15G9.5, F15G9.8, F15G9.9, F15G9.t1, F15G9.t2, F16A11.5, F16A11.9, F16B12.6,
F16B4.4, F16F9.1, F16G10.14, F16G10.6, F17A9.4, F17C11.12, F17C11.15, F17C11.24, F17C11.4, F17C8.10, F17C8.3, F17E5.2, F17H10.1, F17H10.2, F17H10.8, F17H10.t1, F18E3.11, F18E3.13, F18G5.6, F18H3.4, F18H3.7, F19B2.5, F19B6.1, F19H8.6, F19H8.t1,
F20D1.3, F20D12.12, F20D6.5, F21C10.10, F21C10.3, F21C3.t1, F21D12.3, F21D5.3, F21F12.2, F21F3.6, F21F8.6, F22A3.10, F22A3.11, F22A3.13, F22A3.16, F22A3.17, F22B3.16, F22D3.4, F22D3.7, F22E12.10, F22E12.9, F22E5.17, F22F1.3, F22F1.6, F22F1.9,
F22F1.t6, F22F7.7, F22H10.2, F22H10.3, F23A7.t1, F25B4.3, F25B4.4, F25B4.7, F25B5.3, F25D1.11, F25D7.11, F25D7.9, F25E5.1, F25E5.8, F25F6.3, F25F6.4, F25F6.t1, F25F6.t2, F25H2.15, F25H9.7, F26A3.4, F26D11.1, F26D11.16, F26D12.99, F26E4.14,
F26E4.16, F26E4.3, F26F12.11, F26F12.15, F26F12.19, F26F12.3, F26F2.7, F26F4.14, F27C1.16, F27C1.17, F27C1.2, F27D4.10, F27D4.4, F27D4.7, F27E5.9, F28A12.9, F28C1.10, F28C1.11, F28C10.3, F28D1.13, F28F5.11, F28F5.6, F28F8.11, F28F8.12, F28F8.t3,
F28F8.t4, F28H7.3, F29A7.3, F29A7.4, F29A7.6, F29B9.11, F29D10.6, F29D10.7, F29F11.19, F29G9.10, F29G9.9, F30A10.16, F31A3.3, F31A3.7, F31B12.3, F31B12.6, F31B12.t1, F31E8.12, F31E8.13, F31E8.17, F31E8.20, F31E8.8, F31F7.1, F31F7.5, F31F7.6,
F32A11.1, F32A5.8, F32B5.17, F32B5.9, F32D1.3, F32D8.12, F32D8.13, F32D8.14, F32D8.17, F32D8.5, F32E10.10, F32G8.10, F32G8.11, F32H2.13, F33A8.11, F33C8.4, F33C8.7, F33C8.9, F33G12.6, F33G12.t1, F34H10.6, F34H10.7, F34H10.8, F34H10.t1, F35A5.8,
F35B12.10, F35B12.13, F35C11.6, F35D11.4, F35F10.1, F35G2.16, F35G2.18, F35G2.3, F35H8.10, F35H8.t1, F36A2.7, F36A2.9, F36D4.11, F36D4.5, F36F2.1, F36H1.13, F37A8.1, F37B12.5, F37B12.9, F37C4.5, F37D6.10, F38A5.2, F38A6.8, F38A6.9, F38B7.2,
F38B7.3, F38E11.10, F38E11.14, F38E11.9, F38E9.8, F38G1.t2, F39B2.14, F39C12.1, F40A3.6, F40B5.2, F40B5.6, F40B5.7, F40F11.3, F40F11.5, F40F11.6, F40F4.7, F40F9.14, F40F9.15, F40H3.15, F40H3.16, F41A4.3, F41A4.t1, F41B4.1, F41D9.15, F41D9.t1,
F41D9.t2, F41D9.t3, F41E6.15, F41E6.5, F41G4.11, F41H10.4, F42A10.11, F42A10.12, F42A10.5, F42A10.7, F42A9.18, F42C5.14, F42C5.16, F42D1.11, F42D1.13, F42D1.7, F42F12.14, F42F12.t1, F42G2.10, F42G2.9, F42G2.t1, F42G4.5, F42G4.9, F43A11.8, F43C9.5,
F43C9.t1, F43G6.8, F43H9.3, F43H9.4, F43H9.5, F44A2.10, F44A2.5, F44A2.9, F44A2.t1, F44B9.11, F44E2.8, F44E2.9, F44E7.13, F44E7.17, F44E7.4, F44E7.5, F44E7.9, F44E8.43, F44E8.44, F45B8.9, F45E1.4, F45H7.14, F45H7.8, F45H7.9, F46B6.15,
F46C5.10, F46C5.6, F46C8.16, F46C8.17, F46E10.3, F46F2.12, F46F3.16, F46F3.20, F46G11.11, F46G11.19, F46G11.4, F46G11.t1, F46G11.t2, F46H5.9, F46H6.8, F47B10.10, F47B10.11, F47B7.12, F47B8.3, F47C8.4, F47D12.9, F47E1.15, F47E1.9, F47F2.8, F47F6.13,
F47G4.12, F47G4.13, F47G4.9, F47G6.t1, F48A11.4, F48C1.12, F48C11.6, F48C5.4, F48C5.7, F48C5.8, F48E3.11, F48E8.8, F48F7.5, F48G7.4, F49D11.12, F49D11.13, F49D11.t1, F49D11.t2, F49E10.12, F49E2.t1, F49H6.16, F52B10.13, F52B10.14, F52B10.15, F52B10.19,
F52B10.3, F52B10.6, F52B5.9, F52C9.10, F52C9.t1, F52D10.12, F52D10.7, F52E1.14, F52E1.15, F52E10.7, F52E10.t5, F52H2.10, F52H2.14, F52H2.t1, F52H2.t2, F53A9.6, F53A9.8, F53B3.5, F53B3.6, F53C11.5, F53C3.1, F53C3.6, F53E10.1, F53E4.1, F54C4.4,
F54C9.12, F54C9.14, F54C9.16, F54C9.17, F54C9.3, F54D10.5, F54D5.18, F54D5.22, F54D5.9, F54D8.6, F54D8.7, F54E4.11, F54E4.14, F54E4.17, F54E7.10, F54E7.11, F54H12.9, F55A11.1, F55A11.10, F55A11.11, F55A11.13, F55A12.16, F55A12.5, F55C10.8, F55F3.8,
F55F3.9, F55F3.t1, F55F3.t2, F55G7.1, F55G7.6, F55G7.t2, F55H12.7, F56A12.10, F56A12.8, F56A8.10, F56C9.10, F56D1.11, F56D6.8, F56F10.10, F56F3.10, F56F3.11, F56F3.t1, F56F4.10, F56F4.11, F56F4.t2, F56G4.6, F56H11.11, F56H11.8, F56H9.2, F57A10.2,
F57A8.1, F57B10.17, F57B7.9, F57B9.1, F57F5.7, F57F5.t1, F57G12.1, F57G12.6, F57G8.13, F57G8.t3, F58A3.6, F58A6.1, F58A6.12, F58B3.6, F58B4.10, F58B4.5, F58B4.9, F58E6.17, F58E6.8, F58F12.1, F58G1.11, F58G1.12, F58H1.6, F59A6.11, F59B1.2,
F59B1.6, F59B1.8, F59B10.7, F59C12.10, F59C12.11, F59C12.7, F59C12.9, F59C12.t2, F59C12.t3, F59C6.15, F59C6.16, F59C6.18, F59C6.19, F59E11.5, F59F3.10, F59F5.9, faah-2, fah-1, fahd-1, famh-136, farl-11, fat-3, fat-6, fau-1, faxc-1,
fbxa-146, fbxa-24, fbxa-3, fbxa-33, fbxa-90, fbxb-58, fbxb-72, fbxb-85, fbxc-19, fbxc-29, fbxc-41, fbxl-2, fce-2, fcho-1, fdx-2, fib-1, fil-1, fip-5, fipp-1, fipr-21, fkb-1, fkh-7, fkh-9, fln-2, fmo-2,
folt-1, frg-1, frm-10, frm-4, ftn-1, ftt-2, fubl-2, fubl-3, fum-1, fust-1, gar-2, gbh-2, gcn-1, gcn-2, gcsh-1, gcst-1, gcy-33, gcy-7, gda-1, gex-3, gfat-1, gfi-2, gfi-3, gfm-1, ghi-1,
gid-2, git-1, glb-18, gld-2, gldc-1, gldi-2, gldi-4, gldi-8, glit-1, gln-3, glo-4, glr-6, glt-1, gly-12, gly-20, gly-5, gmap-1, gmeb-1, gmpr-1, gmps-1, gna-1, gob-1, got-1.2, got-2.2, gpa-1
